GO term: metanephric capsule specification
Species: Sus scrofa
Database: Gene Ontology annotations
Description: The regionalization process in which the identity of the metanephric capsule is specified. Identity is considered to be the aggregate of characteristics by which a structure is recognized.
Identifier: GO:0072267
Parent terms: is a renal capsule specification; is a pattern specification involved in metanephros development; part of metanephric capsule formation
Aspect: biological process
Evidence codes: IEA electronic annotation

Genes annotated directly (1):
- FOXD1 (forkhead box D1): involved in, IEA
